Gene set: TG(20:3(5Z,8Z,11Z)/20:3(5Z,8Z,11Z)/18:2(9Z,12Z))
Species: Homo sapiens
Database: Harmonizome dataset HMDB Metabolites of Enzymes
Link: http://www.hmdb.ca/metabolites/HMDB51088
Set type: metabolite
Association: protein-metabolite associations by manual literature curation
Measurement: association by literature curation

Genes (34):
APOA1, APOA4, APOA5, APOB, APOC3, APOE, CD36, CEL, CES1, CETP, CPT1A, CPT1B, CPT2, DGAT1, DGAT2, LIPA, LIPC, LIPE, LIPF, LIPG, LPL, MGLL, MOGAT1, MOGAT2, MOGAT3,
MTTP, P4HB, PLB1, PNLIP, PNLIPRP1, PNLIPRP2, PNPLA3, PNPLA4, SLC27A1
